pseudohermaphroditism
Caenorhabditis elegans, Alliance of Genome Resources disease annotations

Identifier: DOID:3765
Synonyms: indeterminate sex and pseudohermaphroditism
Parent terms: is a disorder of sexual development
Child terms with annotated genes: 17-beta hydroxysteroid dehydrogenase 3 deficiency (7); Leydig cell hypoplasia (1)
Evidence codes: IEA electronic annotation

Associated genes (6):
- stdh-3 (Putative steroid dehydrogenase 3): implicated via orthology, IEA based on IFA38 (Sce)
- stdh-4 (Putative steroid dehydrogenase 4;Steroid dehydrogenase): implicated via orthology, IEA based on IFA38 (Sce)
- stdh-1 (Putative steroid dehydrogenase 1): implicated via orthology, IEA based on IFA38 (Sce)
- stdh-2 (Putative steroid dehydrogenase 2): implicated via orthology, IEA based on IFA38 (Sce)
- let-767 (Very-long-chain 3-oxooacyl-coA reductase let-767): implicated via orthology, IEA based on IFA38 (Sce)
- dhs-5 (putative oxidoreductase dhs-5): implicated via orthology, IEA based on IFA38 (Sce)

Further genes annotated to more specific terms (3):
- dhs-28 (Ketoreductase domain-containing protein)
- fshr-1 (G-protein coupled receptors family 1 profile domain-containing protein)
- maoc-1 (MaoC-like domain-containing protein)
